gene expression
Rattus norvegicus, Gene Ontology annotations

The process in which a gene's sequence is converted into a mature gene product (protein or RNA). This includes the production of an RNA transcript and its processing, as well as translation and maturation for protein-coding genes.

Identifier: GO:0010467
Parent terms: is a macromolecule biosynthetic process
Child terms with annotated genes: RNA-templated transcription (3); cytokine production (18); production of molecular mediator of immune response (50); DNA-templated transcription (564); RNA processing (2903); mRNA export from nucleus (59); protein maturation (565); mitochondrial gene expression (86); protein biosynthetic process (629); gene expression involved in extracellular matrix organization (3)
Aspect: biological process
Further genes annotated only to more specific terms: 4548
Evidence codes: IEA electronic annotation; ISO sequence orthology; ISS sequence or structural similarity

Genes annotated directly (10):
- Iws1 (interacts with SUPT6H, CTD assembly factor 1): acts upstream of or within, ISO | involved in, IEA
- Yy1 (YY1 transcription factor): acts upstream of or within, ISO | acts upstream of or within positive effect, ISO
- Itgb6 (integrin subunit beta 6): acts upstream of or within, ISO | acts upstream of or within negative effect, ISO
- Chd1 (chromodomain helicase DNA binding protein 1): acts upstream of or within, ISO | involved in, IEA
- Tgfb3 (transforming growth factor, beta 3): acts upstream of or within, ISO | acts upstream of or within positive effect, ISO
- Mecp2 (methyl CpG binding protein 2): acts upstream of or within positive effect, ISO | involved in, ISO
- Golph3 (golgi phosphoprotein 3): involved in, ISS; ISO
- Akt1 (AKT serine/threonine kinase 1): acts upstream of or within, ISO | acts upstream of or within positive effect, ISO
- Mir423 (microRNA 423): acts upstream of or within, ISO | acts upstream of or within negative effect, ISO
- Egr2 (early growth response 2): acts upstream of or within negative effect, ISO | involved in, ISO

Genes annotated directly: involved in, ISO (87):
Abcc6, Ang2, Ankh, Ap3b1, Atf2, Bloc1s5, Bmp2, Bmp4, Cers2, Chrd, Cntnap2, Col3a1, Cst5, Ddit3, Dtnbp1, Ednra, Enpp1, Fgfr1, Foxa2, Foxp2, Gata3, Gata6, Grhl3, Hadhb, Haspin,
Hdac3, Ifnar1, Ikbke, Il17a, Il33, Junb, Klhl3, Lamc1, Mef2c, Mir134, Mir144, Mir154, Mir216a, Mir216b, Mir217, Mir299a, Mir299b, Mir323, Mir377, Mir381, Mir382, Mir409, Mir410, Mir411, Mir412,
Mir451a, Mir487b, Mir494, Mir496, Mir541, Mir544, Ncor1, Nfkb1, Nkx2-1, Nog, Nox4, Pdgfb, Plec, Prickle1, Prmt5, Pvalb, Rtl1, Rxra, Shank3, Slc1a1, Slc34a1, Sox4, Sox6, Sp7, Stat6,
Taf10, Tfap2b, Tnfrsf1a, Traf3ip2, Trim33, Tssk1b, Tuba1a, Vps54, Washc1, Zic1, Zic2, Zic3

Genes annotated directly: acts upstream of or within, ISO (313):
Nphs2 Dorip1 Pcdhac1 Smarcb1 Carm1 Umod Il2 Card6 Col6a1 Kcnq2 Kcnj1 Cfap70 Tlr4 Dmd Nphs1 Abcc9 Sco1 Kdm5c Pianp Ddc Elmod3 Hspa12b Slitrk1 Fam114a1 Cybc1
Hs2st1 Hipk2 Fancb Rtn2 Ccdc93 A2ml1 Large1 Inhba Gimap6 Cables2 Diaph1 Nfatc1 Ccdc159 Dppa4 Fkrp Rho Dipk1c Mir322 Pcdha6 Mcfd2 Fabp1 Hmga1 Adam29 Nfatc2 Pcdha7
Foxo3 Cfap119 Bbs4 Dip2c Cdan1 Tp53 Ndufs6 Dcaf11 Abcb1a Fam3c Ctnnb1 Cacna1f Mrtfb Gse1 Arsg Setdb1 Sall4 Foxo1 Selenon Foxj1 Arpp21 Lrrc34 Nfe2 Pcdha5 Nkx2-3
Zfp42 Gorasp2 Cfap161 Kras Herc1 Hesx1 Mir503-2 Lrrc25 Plin5 Mdga2 Suz12 Fads3 Etnppl Fosl2 Fosl1 Ros1 Gli3 Pcdha2 Galnt3 Armc5 Ifitm3 Kmt5a Nr4a2 Fmn1 Cbx1
Vps13a Lif Tcl1a Inf2 Celf1 Cfap52 Lin37 Ep400 Gusb Minar2 Mesp1 Stim1 Hnf1b Grm6 Mycn Mosmo Ier3ip1 Ring1 Bend2 Sgcb Pcdhac2 Cbx3 Spg21 Letmd1 Cnot3
Clock Mir185 Angpt2 Ulk4 Colgalt2 Slco1b2 Bbln App Ppara Gkn2 Jund Ezh2 Ift80 Esrrb B3glct Fam3a P2rx7 Pcdha13 Pomgnt1 Mfsd8 Kcnq3 Nfe2l2 Dnmt1 Yeats4 Adgrf4
Htt Rbbp5 Mcrip2 Lix1l Brinp1 Hfe Tcea3 Rnf170 Ehmt2 Six3 Flvcr2 Slc32a1 Mcrip1 Ostn Dapl1 Adam2 Mir361 Ifitm2 Fam222a Ruvbl2 Fam168b Lrp5 Ago2 Lat Ankrd11
Tardbp Lipa Ap5z1 Actn4 Mttp Pcdha11 Stat5a Pals1 Epsti1 Camk4 Hnf4g Wdr72 Elfn2 Iqch Pcdha3 Rogdi Epas1 Pten Fus Inppl1 Pcdha8 Jarid2 Kcnj8 Mir503 Lrp1
Elk1 Suv39h2 Lman1 Igf2bp1 En2 Ttyh1 Scp2 Ruvbl1 Abcc2 Fbxo41 Fance Stim2 Diaph3 Slc39a13 Fchsd1 Klf5 Ar Dmkn Naglu Sgcg Pmfbp1 Npc2 Lhx3 Helt Sod1
Lrp2 Capsl Gpr180 Frey1 Commd3 Abcc1 Errfi1 Thap11 Ca10 Dbx2 Pcdha9 Asb3 Dchs1 Nr1i2 Scnn1b Klf2 Grm3 Svep1 Bbip1 Ctcf Mir25 Muc19 Blvra Eed Smo
Cabp7 Abcb1b Foxp3 Ndp Eda Dnmt3l Ccdc134 Pgf Hsd17b1 Ugt1a1 Epg5 Adam3 Caln1 Isl1 Rnf220 Fas Kctd9 Cd2ap Cmtm6 Adgrf2 Cfi Cfh Ext1 Hnf4a Prl
Lrit3 Lrriq1 Gnat2 Cmtm7 Grm2 Atf4 Egfr Ltb Comt Ccdc146 Pcdha10 Nos3 Fhip2b Pcdha1 Csmd1 Bmal1 Cwh43 Iah1 Creb1 Abcg2 C1qtnf4 Pbxip1 Pcdha4 Mir322-2 Wdr82
Maf Dcaf17 Akap5 Mllt3 Pcdha12 Cp Hsf1 Arv1 Cep112 Filip1l Fyn Fbxo30 Paf1

Genes annotated directly: acts upstream of or within, ISO | involved in, ISO (12):
Nfix, Runx2, Pax6, Gli2, Stat3, Shh, Sox2, Nfia, Pou5f1, Nanog, Tgfb1, Nfib

Genes annotated directly: involved in, IEA (11):
Bloc1s6, Celf3, Ctnnbl1, Dalrd3, Dis3, Dis3l, Exosc3, Exosc6, Pcf11, Rbm14, Ren

Genes annotated directly: involved in, IEA; ISO (28):
Agtr1a, Bap1, Chd2, Cul3, Cul4b, Ddx17, Dlx3, Ece1, Edn1, Ednrb, Eomes, Gtf2b, Lpar3, Ncor2, Nfkbiz, Notch1, Ptgds, Rasal2, Rhbdf2, Rig1, Six1, Slc3a1, Smad3, Sox9, Tbr1,
Tnfsf13b, Wnk4, Wnt3a

Genes annotated directly: acts upstream of or within negative effect, ISO (12):
Mir143, Mir182, Mir183, Apoe, Smarca4, Rnf2, Hps1, Mir96, Psap, Mir504, Grb10, Dot1l

Genes annotated directly: acts upstream of or within positive effect, ISO (9):
- Adipoq (adiponectin, C1Q and collagen domain containing)
- Ext2 (exostosin glycosyltransferase 2)
- Gfap (glial fibrillary acidic protein)
- Il6 (interleukin 6)
- Kbtbd2 (kelch repeat and BTB domain containing 2)
- Mir873 (microRNA 873)
- Psen1 (presenilin 1)
- Reg1a (regenerating family member 1 alpha)
- Scn2b (sodium voltage-gated channel beta subunit 2)

Genes annotated directly: acts upstream of or within, ISO | involved in, IEA; ISO (7):
Fbn1, Klf4, Mafb, Myd88, Npc1, Nr3c1, Prdm1
